Organism: Homo sapiens
Source: Harmonizome dataset GeneRIF Biological Term Annotations
Set type: biological term
Association: gene-biological term associations from literature-supported statements describing functions of genes
Measurement: association by literature curation

Genes (23):
OBSL1 CAMK2D OBSCN ANKRD2 LMNB1 NEB FLNA TNF PRKG1 MAPK1 TRIM63 DMD CAPN3 TTN ANK1 MMP2 TCAP LMNA AHNAK FHL1 SYNM CRYAB CMYA5

Set: titin
